Organism: Candida tropicalis MYA-3404
Source: Gene Ontology annotations
Aspect: molecular function
Evidence codes: IEA electronic annotation

Genes annotated directly (1):
- SAM2: enables, IEA

GO term: methionine adenosyltransferase activity
Catalysis of the reaction: ATP + L-methionine + H2O = phosphate + diphosphate + S-adenosyl-L-methionine.
Identifier: GO:0004478
Parent terms: is a transferase activity, transferring alkyl or aryl (other than methyl) groups
